SYT16 (Homo sapiens): relations recorded in curated interaction databases

SYT16 interacts with AGTRAP (IntAct/BioGRID) [PMID 25416956, 29892012, 31515488, 32296183]; APOC1 (IntAct/BioGRID) [PMID 32296183]; APOC2 (BioGRID) [PMID 32296183]; APOC4 (IntAct/BioGRID) [PMID 32296183]; C10orf67 (IntAct/BioGRID) [PMID 32296183]; CDC25C (IntAct) [PMID 37219487]; CMTM5 (IntAct/BioGRID) [PMID 32296183]; CYSTM1 (IntAct/BioGRID) [PMID 32296183]; DAXX (IntAct) [PMID 37219487]; DERL3 (IntAct/BioGRID) [PMID 32296183]; DSG4 (IntAct/BioGRID) [PMID 28514442, 33961781]; DUSP14 (IntAct/BioGRID) [PMID 28514442, 33961781]; FGF14 (IntAct/BioGRID) [PMID 32296183]; GRN (IntAct) [PMID 32814053]; GSG1 (IntAct/BioGRID) [PMID 32296183]; H1-5 (IntAct/BioGRID) [PMID 28514442]; H2AC11 (BioGRID) [PMID 33961781]; H2AC13 (BioGRID) [PMID 33961781]; H2AC15 (BioGRID) [PMID 33961781]; H2AC16 (BioGRID) [PMID 33961781]; H2AC17 (BioGRID) [PMID 33961781]; HIGD1C (IntAct/BioGRID) [PMID 32296183]; HSPB1 (IntAct) [PMID 32814053]; KIF1B (IntAct) [PMID 32814053]; LAMP2 (IntAct) [PMID 32814053].
SYT16 interacts with LDAF1 (IntAct/BioGRID) [PMID 32296183]; LRRC15 (IntAct/BioGRID) [PMID 28514442, 33961781]; MPC2 (IntAct/BioGRID) [PMID 32296183]; MTFR1 (IntAct/BioGRID) [PMID 32296183]; NCOA5 (BioGRID) [PMID 25416956]; PHC2 (IntAct/BioGRID) [PMID 25416956]; PKP3 (IntAct/BioGRID) [PMID 28514442]; PLEKHF2 (IntAct/BioGRID) [PMID 32296183]; RABAC1 (IntAct/BioGRID) [PMID 25416956, 29892012, 31515488, 32296183]; REEP6 (IntAct/BioGRID) [PMID 32296183]; RER1 (IntAct/BioGRID) [PMID 32296183]; RHBDD2 (IntAct/BioGRID) [PMID 32296183]; RNF11 (IntAct) [PMID 32814053]; RPRM (IntAct/BioGRID) [PMID 32296183]; RTN4 (IntAct/BioGRID) [PMID 25416956, 29892012, 31515488]; SDR16C5 (IntAct/BioGRID) [PMID 32296183]; SELENBP1 (IntAct/BioGRID) [PMID 28514442]; SEMG1 (IntAct/BioGRID) [PMID 28514442, 33961781]; SEMG2 (IntAct/BioGRID) [PMID 28514442, 33961781]; SERPINB5 (IntAct/BioGRID) [PMID 28514442, 33961781]; SFT2D1 (IntAct/BioGRID) [PMID 32296183]; SH3GLB1 (IntAct) [PMID 32814053]; SNX27 (IntAct) [PMID 37219487]; SYT14 (BioGRID/HPRD) [PMID 12801916]; TMEM239 (IntAct/BioGRID) [PMID 32296183].
SYT16 interacts with TVP23B (IntAct/BioGRID) [PMID 32296183]; WFS1 (IntAct) [PMID 32814053]; ZBTB14 (IntAct/BioGRID) [PMID 25416956].